Organism: Mus musculus
Source: PANTHER Pathway, Enrichment Map gene sets
Note: members projected from human orthologs

Genes (2):
- Avp (arginine vasopressin)
- Oxt (oxytocin)

Pathway: Vasopressin synthesis
Identifier: P04395
